Organism: Homo sapiens
Source: Alliance of Genome Resources disease annotations
Evidence codes: IAGP association of genotype and phenotype

Associated genes (1):
- RAC2 (Rac family small GTPase 2): implicated, IAGP

Disease: immunodeficiency 73a with defective neutrophil chemotaxis and leukocytosis
A combined immunodeficiency characterized by onset of recurrent infections in early infancy, leukocytosis, neutrophilia, decreased TCR excision circles, decreased neutrophil chemotaxis, and T-cell abnormalities that has material basis in heterozygous loss of function mutation in the RAC2 gene on chromosome 22q13.1.
Identifier: DOID:0112064
Synonyms: IMD73A; neutrophil immunodeficiency syndrome
Parent terms: is a autosomal dominant disease; is a combined immunodeficiency
